# RNA polymerase II C-terminal domain binding

Organism: Candidozyma auris
Source: Gene Ontology annotations
Aspect: molecular function
Evidence codes: IEA electronic annotation

Binding to the C-terminal domain (CTD) of the largest subunit of RNA polymerase II. The CTD is comprised of repeats of a heptapeptide with the consensus sequence YSPTSPS. The number of repeats varies with the species and a minimum number of repeats is required for RNAP II function.

Genes annotated directly (3):
- B9J08_000979: enables, IEA
- B9J08_001261: enables, IEA
- B9J08_004874: enables, IEA

Identifier: GO:0099122
Synonyms: RNAP II C-terminal binding
Parent terms: is a RNA polymerase II complex binding
